positive regulation of MAPK cascade
Drosophila melanogaster, Gene Ontology annotations

Any process that activates or increases the frequency, rate or extent of signal transduction mediated by the MAPK cascade.

Identifier: GO:0043410
Synonyms: positive regulation of MAP kinase cascade; positive regulation of MAP kinase kinase kinase cascade; positive regulation of MAPKKK cascade; positive regulation of mitogen activated protein kinase kinase kinase cascade; positive regulation of mitogen-activated protein kinase cascade; positive regulation of mitogen-activated protein kinase kinase kinase cascade
Parent terms: is a regulation of MAPK cascade; is a positive regulation of intracellular signal transduction
Regulates: positively regulates MAPK cascade
Child terms with annotated genes: positive regulation of stress-activated MAPK cascade (2); positive regulation of MAP kinase activity (1); positive regulation of JNK cascade (38); positive regulation of ERK1 and ERK2 cascade (24); positive regulation of p38MAPK cascade (2)
Aspect: biological process
Evidence codes: IBA biological aspect of ancestor; IDA direct assay; IEA electronic annotation; IGI genetic interaction; IMP mutant phenotype; ISS sequence or structural similarity

Genes annotated directly (10):
- Alk (Anaplastic lymphoma kinase): involved in, IMP PMID:22949158
- DopEcR (Dopamine/Ecdysteroid receptor): involved in, IDA PMID:15987944
- jeb (jelly belly): involved in, IDA PMID:14523446; IMP PMID:22949158; IBA
- ksr (kinase suppressor of ras): involved in, IMP PMID:29433126
- Lamtor1 (Late endosomal/lysosomal adaptor, MAPK and MTOR activator 1): involved in, IEA; IBA
- Mos (Mos oncogene): involved in, IMP PMID:14711418; IBA
- Nf-YB (Nuclear factor Y-box B): involved in, IGI with Raf PMID:23470843; IGI with sev PMID:23470843
- Rab3-GEF (Rab3 GDP-GTP exchange factor): involved in, ISS
- Tak1 (TGF-beta activated kinase 1): involved in, IEA
- tor (torso): involved in, IMP PMID:9882506

Genes annotated directly: involved in, IBA (6):
bnl, btl, Egfr, htl, InR, Pvr

Further genes annotated to more specific terms (58):
Alg-2, ALiX, Ask1, Atg9, ave, ben, Cdc37, Cdc42, Ced-12, Cka, cnk, crc, Crk, CYLD, Dhx15, drk, egr, Gadd45, Gbp1, grnd, hppy, lncRNA:Hsromega, Lnk, M1BP, mbc,
mir-306, mir-79, Mnn1, Pde8, PDZ-GEF, PEK, POSH, Pvf1, Rac1, Raf, Rap1, Ras85D, rdx, rpr, sigmar, slim, slpr, sNPF, sNPF-R, spg, spi, spoon, Src42A, step, Tao,
Tnks, Traf4, Traf6, Uev1A, Usp47, Vav, vn, Wnt2
